Therapeutic Target Database, literature-reported target

Drugs by highest clinical status
Terminated: GNI-104


Target: Hepatitis C virus Envelope glycoprotein (HCV Env)
